Organism: Candida tropicalis MYA-3404
Source: Gene Ontology annotations
Aspect: molecular function
Evidence codes: IEA electronic annotation

Genes annotated directly: enables, IEA (31):
CTRG_04449, MES1, FRS2, ILS1, CTRG_04758, THS1, KRS1, CTRG_02971, CTRG_05159, CTRG_03001, GUS1, DED81, SES1, CTRG_03581, NAM2, GLN4, CTRG_00760, CDC60, MSK1, MSM1, MST1, VAS1, TYS1, DPS1-1, MSW1,
MSF1, CTRG_00789, GRS1, PRS, WRS1, CTRG_05125

Further genes annotated to more specific terms (4):
ALA1, CTRG_03507, CTRG_04450, FRS1

GO term: aminoacyl-tRNA ligase activity
Catalysis of the formation of aminoacyl-tRNA from ATP, amino acid, and tRNA with the release of diphosphate and AMP.
Identifier: GO:0004812
Synonyms: aminoacyl-tRNA synthetase activity
Parent terms: is a ligase activity, forming carbon-oxygen bonds; is a catalytic activity, acting on a tRNA
Child terms with annotated genes: alanine-tRNA ligase activity (2); arginine-tRNA ligase activity (2); aspartate-tRNA ligase activity (1); asparagine-tRNA ligase activity (2); cysteine-tRNA ligase activity (1); glutamate-tRNA ligase activity (2); glutamine-tRNA ligase activity (1); glycine-tRNA ligase activity (1); isoleucine-tRNA ligase activity (2); leucine-tRNA ligase activity (2); lysine-tRNA ligase activity (2); methionine-tRNA ligase activity (2); phenylalanine-tRNA ligase activity (3); proline-tRNA ligase activity (2); serine-tRNA ligase activity (2); threonine-tRNA ligase activity (2); tryptophan-tRNA ligase activity (2); tyrosine-tRNA ligase activity (2); valine-tRNA ligase activity (1)
